# GPI mannosyltransferase activity

Organism: Danio rerio
Source: Gene Ontology annotations
Aspect: molecular function
Evidence codes: IEA electronic annotation

Catalysis of the transfer of an alpha-D-mannosyl residue from dolichol-P-mannose to GlcN-acyl-PI bearing 0-3 mannoses during formation of the GPI precursor.

Genes annotated directly (2):
- pigm (phosphatidylinositol glycan anchor biosynthesis, class M): enables, IEA
- pigv (phosphatidylinositol glycan anchor biosynthesis, class V): enables, IEA

Identifier: GO:0004376
Synonyms: glycolipid mannosyl transferase activity
Parent terms: is a mannosyltransferase activity
Child terms with annotated genes: dol-P-Man:Man(1)GlcN-acyl-PI alpha-1,6-mannosyltransferase activity (1); dol-P-Man:GlcN-acyl-PI alpha-1,4-mannosyltransferase activity (1)
